negative regulation of adenylate cyclase-inhibiting adrenergic receptor signaling pathway involved in heart process (GO:0140194)
Homo sapiens, miEAA, GO Annotations indirect mature

microRNAs (18):
hsa-miR-122b-3p, hsa-miR-509-5p, hsa-miR-4418, hsa-miR-182-5p, hsa-miR-21-3p, hsa-miR-505-3p, hsa-miR-17-3p, hsa-miR-421, hsa-miR-96-5p, hsa-miR-1305, hsa-miR-7159-5p, hsa-miR-183-5p, hsa-miR-509-3-5p, hsa-miR-22-3p, hsa-miR-4328, hsa-miR-4717-5p, hsa-miR-1271-5p, hsa-miR-191-5p
